Set: Childhood Desmoplastic Small Round Cell Tumor
Species: Homo sapiens
Database: Harmonizome dataset DisGeNET Gene-Disease Associations
Link: https://www.disgenet.org/browser/0/1/0/C1332966
Set type: disease
Association: gene-disease associations curated from genetic association studies
Measurement: genetic association by data aggregation from genome-wide association and other genetic association studies

Genes (31):
- BCOR (BCL6 corepressor)
- CCNB3 (cyclin B3)
- CD6 (CD6 molecule)
- CIC (capicua transcriptional repressor)
- DES (desmin)
- DUX4 (double homeobox 4)
- ERG (ETS transcription factor ERG)
- ETV1 (ETS variant transcription factor 1)
- ETV4 (ETS variant transcription factor 4)
- EWSR1 (EWS RNA binding protein 1)
- FLI1 (Fli-1 proto-oncogene, ETS transcription factor)
- FOXO1 (forkhead box O1)
- FUS (FUS DNA/RNA binding protein)
- IGF1R (insulin like growth factor 1 receptor)
- MUC16 (mucin 16, cell surface associated)
- NES (nestin)
- NFATC2 (nuclear factor of activated T cells 2)
- NKX2-2 (NK2 homeobox 2)
- PATZ1 (POZ/BTB and AT hook containing zinc finger 1)
- PAX3 (paired box 3)
- PAX7 (paired box 7)
- PDGFA (platelet derived growth factor subunit A)
- SLC29A4 (solute carrier family 29 member 4)
- SMARCB1 (SWI/SNF related BAF chromatin remodeling complex subunit B1)
- SS18 (SS18 subunit of BAF chromatin remodeling complex)
- SSX1 (SSX family member 1)
- SSX2 (SSX family member 2)
- SSX2B (SSX family member 2B)
- SYT1 (synaptotagmin 1)
- TSPAN7 (tetraspanin 7)
- WT1 (WT1 transcription factor)
